Disease Exacerbation
Homo sapiens, Enrichr library DisGeNET

Set type: genes associated with a disease
Resource: https://www.disgenet.org

Genes (143):
- NOP56 (NOP56 ribonucleoprotein)
- PTOV1 (PTOV1 extended AT-hook containing adaptor protein)
- CLCN3 (Cl-/H+ antiporter 3)
- ABT1 (activator of basal transcription 1)
- CCT7 (chaperonin containing TCP1 subunit 7)
- CTNNB1 (catenin beta 1)
- SYMPK (symplekin scaffold protein)
- MIR200C (microRNA 200c)
- NAXD (NAD(P)HX dehydratase)
- PRKAB1 (protein kinase AMP-activated non-catalytic subunit beta 1)
- DPAGT1 (dolichyl-phosphate N-acetylglucosaminephosphotransferase 1)
- RAD23A (RAD23 nucleotide excision repair protein A)
- ERBB3 (erb-b2 receptor tyrosine kinase 3)
- FGF2 (fibroblast growth factor 2)
- FAM168A (family with sequence similarity 168 member A)
- MRPS11 (mitochondrial ribosomal protein S11)
- SOD3 (superoxide dismutase 3)
- RPS15 (ribosomal protein S15)
- IL1RAP (interleukin 1 receptor accessory protein)
- MYC (MYC proto-oncogene, bHLH transcription factor)
- PDHA1 (pyruvate dehydrogenase E1 subunit alpha 1)
- BMI1 (BMI1 proto-oncogene, polycomb ring finger)
- SERBP1 (SERPINE1 mRNA binding protein 1)
- CTSC (cathepsin C)
- PA2G4 (proliferation-associated 2G4)
- PIK3CA (phosphatidylinositol-4,5-bisphosphate 3-kinase catalytic subunit alpha)
- UBXN1 (UBX domain protein 1)
- RPS6 (ribosomal protein S6)
- MIR21 (microRNA 21)
- PPP2R1A (protein phosphatase 2 scaffold subunit Aalpha)
- MIR346 (microRNA 346)
- CD274 (CD274 molecule)
- FKBP2 (FKBP prolyl isomerase 2)
- RCHY1 (ring finger and CHY zinc finger domain containing 1)
- TAF15 (TATA-box binding protein associated factor 15)
- COPS7A (COP9 signalosome subunit 7A)
- GJA1 (gap junction protein alpha 1)
- SNX5 (sorting nexin 5)
- XPC (XPC complex subunit, DNA damage recognition and repair factor)
- RPS21 (ribosomal protein S21)
- NBAS (NBAS subunit of NRZ tethering complex)
- POLR3K (RNA polymerase III subunit K)
- IL1A (interleukin 1 alpha)
- CGA (glycoprotein hormones, alpha polypeptide)
- PTPRF (protein tyrosine phosphatase receptor type F)
- CYP2A6 (cytochrome P450 family 2 subfamily A member 6)
- RANBP10 (RAN binding protein 10)
- CHEK2 (checkpoint kinase 2)
- ESR1 (estrogen receptor 1)
- ZEB1 (zinc finger E-box binding homeobox 1)
- KLK3 (kallikrein related peptidase 3)
- APEX1 (apurinic/apyrimidinic endodeoxyribonuclease 1)
- PTPA (protein phosphatase 2 phosphatase activator)
- ATF2 (activating transcription factor 2)
- ZEB2 (zinc finger E-box binding homeobox 2)
- STAT1 (signal transducer and activator of transcription 1)
- ABCC6 (ATP binding cassette subfamily C member 6)
- ABCC11 (ATP binding cassette subfamily C member 11)
- NDUFV1 (NADH:ubiquinone oxidoreductase core subunit V1)
- EPHA2 (EPH receptor A2)
- RPS19 (ribosomal protein S19)
- CSTA (cystatin A)
- MIR885 (microRNA 885)
- NDUFS1 (NADH:ubiquinone oxidoreductase core subunit S1)
- ABCF1 (ATP binding cassette subfamily F member 1)
- M6PR (mannose-6-phosphate receptor, cation dependent)
- ING1 (inhibitor of growth family member 1)
- AMFR (autocrine motility factor receptor)
- WDR46 (WD repeat domain 46)
- MRPS18B (mitochondrial ribosomal protein S18B)
- RXRB (retinoid X receptor beta)
- HNRNPL (heterogeneous nuclear ribonucleoprotein L)
- ALDH7A1 (aldehyde dehydrogenase 7 family member A1)
- RPL18 (ribosomal protein L18)
- ATP7B (ATPase copper transporting beta)
- ABCA7 (ATP binding cassette subfamily A member 7)
- PTEN (phosphatase and tensin homolog)
- SUCLG1 (succinate-CoA ligase GDP/ADP-forming subunit alpha)
- ARFGAP2 (ARF GTPase activating protein 2)
- PHB1 (prohibitin 1)
- CNPY2 (canopy FGF signaling regulator 2)
- ERBB2 (erb-b2 receptor tyrosine kinase 2)
- ABCB1 (ATP binding cassette subfamily B member 1)
- IDH3B (isocitrate dehydrogenase (NAD(+)) 3 non-catalytic subunit beta)
- MIR200B (microRNA 200b)
- ARG2 (arginase 2)
- PLPP1 (phospholipid phosphatase 1)
- TMEM63A (transmembrane protein 63A)
- HRAS (HRas proto-oncogene, GTPase)
- ZNF593 (zinc finger protein 593)
- TOP2A (DNA topoisomerase II alpha)
- MIR196A2 (microRNA 196a-2)
- SREBF2 (sterol regulatory element binding transcription factor 2)
- TRAP1 (TNF receptor associated protein 1)
- RPL15 (ribosomal protein L15)
- RIGI (RNA sensor RIG-I)
- KEAP1 (kelch like ECH associated protein 1)
- CPSF1 (cleavage and polyadenylation specific factor 1)
- RRM1 (ribonucleotide reductase catalytic subunit M1)
- CLN3 (CLN3 lysosomal/endosomal transmembrane protein, battenin)
- SOD2 (superoxide dismutase 2)
- MMP2 (matrix metallopeptidase 2)
- CDH1 (cadherin 1)
- TXNIP (thioredoxin interacting protein)
- SNRPB (small nuclear ribonucleoprotein polypeptides B and B1)
- BCL2 (BCL2 apoptosis regulator)
- KDM1A (lysine demethylase 1A)
- DDB1 (damage specific DNA binding protein 1)
- YY1 (YY1 transcription factor)
- CDH2 (cadherin 2)
- CTSB (cathepsin B)
- PRDX4 (peroxiredoxin 4)
- CAT (catalase)
- PRPF19 (pre-mRNA processing factor 19)
- MRPL13 (mitochondrial ribosomal protein L13)
- RRP9 (ribosomal RNA processing 9, U3 small nucleolar RNA binding protein)
- ABCD4 (ATP binding cassette subfamily D member 4)
- TERT (telomerase reverse transcriptase)
- ABCB4 (ATP binding cassette subfamily B member 4)
- VEGFB (vascular endothelial growth factor B)
- GSTP1 (glutathione S-transferase pi 1)
- EGF (epidermal growth factor)
- ABCC1 (ATP binding cassette subfamily C member 1 (ABCC1 blood group))
- RAP1GAP (RAP1 GTPase activating protein)
- RPL13 (ribosomal protein L13)
- ACAD8 (acyl-CoA dehydrogenase family member 8)
- RPS26 (ribosomal protein S26)
- NDUFA2 (NADH:ubiquinone oxidoreductase subunit A2)
- URM1 (ubiquitin related modifier 1)
- PREP (prolyl endopeptidase)
- PRDX3 (peroxiredoxin 3)
- CDKL2 (cyclin dependent kinase like 2)
- BOP1 (BOP1 ribosomal biogenesis factor)
- HIKESHI (heat shock protein nuclear import factor hikeshi)
- EGFR (epidermal growth factor receptor)
- CCNE1 (cyclin E1)
- PUS1 (pseudouridine synthase 1)
- APOE (apolipoprotein E)
- FLT1 (fms related receptor tyrosine kinase 1)
- ABCA13 (ATP binding cassette subfamily A member 13)
- EDNRA (endothelin receptor type A)
- ABCF2 (ATP binding cassette subfamily F member 2)
- EXOSC5 (exosome component 5)
